# positive regulation of epithelial cell proliferation involved in lung morphogenesis

Organism: Homo sapiens
Source: miEAA, miRPathDB GO Biological process mature

microRNAs (1):
hsa-miR-6835-3p
